Transcription factor: LEF1 (lymphoid enhancer binding factor 1)
Species: Homo sapiens
Database: ChEA3 tissue library, lung
Content: genes co-expressed with the factor in samples of this tissue

Co-expressed genes (300):
ZNF831, CD5, TNFSF8, CD28, IKZF1, RCAN3, SKAP1, TRAV8-4, ITGA4, STK4, CAMK4, CDC14A, P2RY10, LIME1, FCMR, RORA, CD3E, AL078584.1, IPCEF1, TRAT1, CD48, KLF12, BCL11B, RP11-75L1.2, LTB,
SCML4, HERPUD2, LCK, PRKCQ, ACAP1, SP140, TSC22D3, ZAP70, RASGRP1, TRAF3IP3, STAT4, TRAV8-3, ITK, PARP8, TRAV2, CEP85L, PRDM1, ICOS, LY9, CYFIP2, GNG2, DEF6, PTPRC, CD69, MAP4K1,
CLEC2D, GPR171, TOMM20P2, PIK3IP1, AC013264.1, CDC42SE2, RASAL3, FYN, RCSD1, P2RY8, IL10RA, CD96, RHOH, TRAC, KCNA3, CTB-133G6.1, TBC1D10C, SNX20, TRBC2, SEPTIN1, ARHGAP15, SELPLG, SAMD3, LRRC8C, DENND1C,
TRAV9-2, CD6, ITGB7, PSTPIP1, INPP5D, IL7R, SIT1, ITM2A, LEPROTL1, KLRG1, TRBV20-1, APBB1IP, CXCR4, S1PR4, GZMM, PTGER2, IFITM1, NELL2, THEMIS, CBLB, LIMD2, GIMAP7, SLAMF1, PTGER4, ELF1,
ARHGAP9, TRGC2, PTPN22, ANKRD44, CD2, MGAT4A, TBX21, SASH3, PYHIN1, CORO1A, BCAS2P2, RP11-705C15.2, RASSF1, IL21R, GIMAP4, BTG1, SH2D1A, RAC2, CD37, TRGV4, TMC8, NFATC2, BATF, PPP2R5C, CYTIP,
EVI2A, SARAF, KLHL28, CTLA4, GVINP1, RP11-23J18.1, CD8B, PTPRCAP, TAGAP, ARHGAP25, KMT2E, CCSER2, PVRIG, ATF7IP, SH2D2A, ARHGDIB, RNF166, SEPTIN6, APOBEC3H, FCRL6, GPR174, TRAV17, JAK3, ZFP36L2, UBASH3A,
ARHGAP45, PTPN4, TRGV2, FGD3, JAKMIP1, ADGRG5, TRAV26-1, GZMH, KLRK1, ARHGEF3, CTD-2207O23.3, SNAI3, GIMAP1-GIMAP5, PDCD1, TRAV10, TRBV7-9, MYO1G, NCR3, DENND2D, SOCS1, TRBV7-2, CD53, TRAV4, CD27, CRLF3,
TRGV3, RP4-583P15.14, KLRC4-KLRK1, STK17B, ICAM3, IKZF3, MCUB, EMB, PPP3CC, HCLS1, PRKACB, FYB1, LSP1, TRBC1, PTPN7, RGS14, IL16, GAB3, ARRDC5, ABCD2, TRAV3, GPR65, PRKCH, LAT, NLRP6,
ITGAL, TCF7, PTGDR, NLRC3, IL2RG, CCR6, OXNAD1, HCST, ARID5A, TRAV23DV6, PATL2, CXCR3, RESF1, GPR183, ARAP2, ITPRIPL1, SLA, CD3G, TENT5C, CD8A, ARHGAP30, CD200R1, APOBEC3G, ANTXRLP1, TAP1,
NKG7, AOAH, TRBV29-1, NLRC5, CYLD, DOCK10, CCR2, FAS, WNT1, CCL4, GIMAP1, LAX1, C16orf54, CD247, GABPB1, SP4, MFNG, CD84, CCNH, CTD-2017C7.3, CD3D, UCP2, PIM1, TRBV3-1, CXCR6,
TRGV5, IQGAP2, EOMES, PBX4, MEI1, IL32, KLRC4, WIPF1, MATK, PPM1M, CORO7, TRBV6-1, ZC3HAV1, TAFA1, RASA2, TRBV6-5, ORAI1, MPZL3, PPP1R16B, TMEM229B, RAPGEF6, FOXO1, SIDT1, TRAV8-2, PDE3B,
RP11-1094M14.8, TRAV12-2, CCND2, KLRA1P, BTN3A1, TRGC1, FTH1P22, TIGIT, BTG1P1, ABI3, TESPA1, TRAV1-2, CALHM2, PPP1R2, CD40LG, TRAV38-1, CASP8, TRAV21, LINC02694, RASSF5, TRBV18, ELMO1, ZNF800, ISG20, GIMAP2
